Organism: Homo sapiens
Source: Probes & Drugs

Targets (9):
- ALDH1A1 (aldehyde dehydrogenase 1 family member A1): biochemical pActivity 4.7
- ALOX12 (arachidonate 12-lipoxygenase, 12S type): biochemical pActivity 4.6
- FTL (ferritin light chain): biochemical pActivity 4.55
- RORC (RAR related orphan receptor C): biochemical pActivity 4.62
- POLB (DNA polymerase beta): biochemical pActivity 6.35
- HPGD (15-hydroxyprostaglandin dehydrogenase): biochemical pActivity 4.85
- LMNA (lamin A/C): biochemical pActivity 4.7
- MAPT (microtubule associated protein tau): biochemical pActivity 4.75
- TGR: biochemical pActivity 4.9

Compound: PD227840
